Gene list: Auditory_vesicle
Species: Homo sapiens
Database: Enrichr library Jensen TISSUES
Set type: genes or proteins expressed in a tissue or cell type
Resource: http://tissues.jensenlab.org/

Genes (18):
- OTX1 (orthodenticle homeobox 1)
- PRELID2 (PRELI domain containing 2)
- LINGO3 (leucine rich repeat and Ig domain containing 3)
- DONSON (DNA replication fork stabilization factor DONSON)
- RFX7 (regulatory factor X7)
- SIPA1L3 (signal induced proliferation associated 1 like 3)
- DTX4 (deltex E3 ubiquitin ligase 4)
- CIBAR1 (CBY1 interacting BAR domain containing 1)
- CYP26C1 (cytochrome P450 family 26 subfamily C member 1)
- LRRTM1 (leucine rich repeat transmembrane neuronal 1)
- GSC (goosecoid homeobox)
- LRRTM4 (leucine rich repeat transmembrane neuronal 4)
- PCDH18 (protocadherin 18)
- EYA4 (EYA transcriptional coactivator and phosphatase 4)
- OTOL1 (otolin 1)
- OTOG (otogelin)
- SIPA1L2 (signal induced proliferation associated 1 like 2)
- RFX2 (regulatory factor X2)
